Organism: Mus musculus
Source: Enrichr library MGI Mammalian Phenotype Level 4 2024
Set type: genes associated with a phenotype
Resource: http://www.informatics.jax.org/

Genes (66):
- Aga (aspartylglucosaminidase)
- Ankfy1 (ankyrin repeat and FYVE domain containing 1)
- Arsa (arylsulfatase A)
- Atm (ataxia telangiectasia mutated)
- Atp13a2 (ATPase type 13A2)
- Atp1a3 (ATPase, Na+/K+ transporting, alpha 3 polypeptide)
- Atp2b1 (ATPase, Ca++ transporting, plasma membrane 1)
- Bckdk (branched chain ketoacid dehydrogenase kinase)
- Cacna1a (calcium channel, voltage-dependent, P/Q type, alpha 1A subunit)
- Cav1 (caveolin 1, caveolae protein)
- Cfap276 (cilia and flagella associated protein 276)
- Ciz1 (CDKN1A interacting zinc finger protein 1)
- Cln3 (CLN3 lysosomal/endosomal transmembrane protein, battenin)
- Cplx2 (complexin 2)
- Ctsf (cathepsin F)
- Dctn1 (dynactin 1)
- Dgkg (diacylglycerol kinase, gamma)
- Dmd (dystrophin, muscular dystrophy)
- Dnm2 (dynamin 2)
- Epb41l3 (erythrocyte membrane protein band 4.1 like 3)
- Fxr1 (FMR1 autosomal homolog 1)
- Fzd4 (frizzled class receptor 4)
- Gdap1 (ganglioside-induced differentiation-associated-protein 1)
- Glra1 (glycine receptor, alpha 1 subunit)
- Glrb (glycine receptor, beta subunit)
- Gnao1 (guanine nucleotide binding protein, alpha O)
- Grid2 (glutamate receptor, ionotropic, delta 2)
- Hip1 (huntingtin interacting protein 1)
- Hipk2 (homeodomain interacting protein kinase 2)
- Hmbs (hydroxymethylbilane synthase)
- Hnrnph2 (heterogeneous nuclear ribonucleoprotein H2)
- Hprt1 (hypoxanthine phosphoribosyltransferase 1)
- Htt (huntingtin)
- Ids (iduronate 2-sulfatase)
- Immt (inner membrane protein, mitochondrial)
- Kcnma1 (potassium large conductance calcium-activated channel, subfamily M, alpha member 1)
- Kcnn2 (potassium intermediate/small conductance calcium-activated channel, subfamily N, member 2)
- Kl (klotho)
- Kmt2d (lysine (K)-specific methyltransferase 2D)
- Marveld1 (MARVEL (membrane-associating) domain containing 1)
- Mcoln1 (mucolipin 1)
- Mdga2 (MAM domain containing glycosylphosphatidylinositol anchor 2)
- Mecp2 (methyl CpG binding protein 2)
- Psap (prosaposin)
- Ndrg1 (N-myc downstream regulated gene 1)
- Npas3 (neuronal PAS domain protein 3)
- Park7 (Parkinson disease (autosomal recessive, early onset) 7)
- Plcb4 (phospholipase C, beta 4)
- Prex2 (phosphatidylinositol-3,4,5-trisphosphate-dependent Rac exchange factor 2)
- Prkn (parkin RBR E3 ubiquitin protein ligase)
- Qki (quaking, KH domain containing RNA binding)
- Rac3 (Rac family small GTPase 3)
- Rnd3 (Rho family GTPase 3)
- Selenop (selenoprotein P)
- Sgce (sarcoglycan, epsilon)
- Slc17a5 (solute carrier family 17 (anion/sugar transporter), member 5)
- Slc6a3 (solute carrier family 6 (neurotransmitter transporter, dopamine), member 3)
- Spast (spastin)
- Stub1 (STIP1 homology and U-Box containing protein 1)
- Tbc1d7 (TBC1 domain family, member 7)
- Tbp (TATA box binding protein)
- THUMPD3-AS1
- Tpp1 (tripeptidyl peptidase I)
- Vdr (vitamin D (1,25-dihydroxyvitamin D3) receptor)
- Vps13a (vacuolar protein sorting 13A)
- Wdr81 (WD repeat domain 81)

Gene set: Short Stride Length MP:0001407
